leucine-tRNA ligase activity
Drosophila melanogaster, Gene Ontology annotations

Catalysis of the reaction: leucine + ATP + tRNA(Leu) = AMP + diphosphate + 2 H+ + Leu-tRNA(Leu).

Identifier: GO:0004823
Synonyms: leucyl-tRNA synthetase activity
Parent terms: is a aminoacyl-tRNA ligase activity
Aspect: molecular function
Evidence codes: IBA biological aspect of ancestor; IEA electronic annotation; ISS sequence or structural similarity; TAS traceable author statement

Genes annotated directly (2):
- LeuRS (Leucyl-tRNA synthetase): enables, TAS PMID:26761199; IEA; IBA
- LeuRS-m (Leucyl-tRNA synthetase, mitochondrial): enables, TAS PMID:26761199; IEA; ISS; IBA
